# uveoparotid fever

Organism: Homo sapiens
Source: Rat Genome Database disease ontology annotations
Evidence codes: IAGP association of genotype and phenotype

A sarcoidosis that is characterized by unilateral facial nerve palsy, parotid gland enlargement, anterior uveitis, and low grade fever, and develops_from a type IV hypersensitivity reaction with noncaseating granulomatous infiltration of especially the parotid glands which compresses the facial nerve.

Genes annotated directly (1):
- HLA-DRB1 (major histocompatibility complex, class II, DR beta 1): susceptibility, IAGP PMID:21565911

Identifier: DOID:13404
Synonyms: Heerfordt's syndrome; Heerfordt syndrome; uveoparotid fevers; uveoparotitis
Parent terms: is a sarcoidosis
